GO term: regulation of mRNA splicing, via spliceosome
Species: Aspergillus nidulans FGSC A4
Database: Gene Ontology annotations
Description: Any process that modulates the frequency, rate or extent of mRNA splicing via a spliceosomal mechanism.
Identifier: GO:0048024
Synonyms: regulation of nuclear mRNA splicing, via spliceosome
Parent terms: is a regulation of RNA splicing; is a regulation of mRNA processing
Regulates: regulates mRNA splicing, via spliceosome
Child terms with annotated genes: regulation of alternative mRNA splicing, via spliceosome (3); negative regulation of mRNA splicing, via spliceosome (2); regulation of mRNA cis splicing, via spliceosome (1)
Aspect: biological process
Evidence codes: IBA biological aspect of ancestor

Genes annotated directly (3):
- ANIA_01466 (PWWP domain protein): involved in, IBA
- ANIA_01880 (uncharacterized protein): involved in, IBA
- ANIA_10349 (PWI domain-containing protein): involved in, IBA

Further genes annotated to more specific terms (5):
ANIA_10537, ANIA_04721, ANIA_05802, ANIA_06082, ANIA_06123
